oncogenic
Homo sapiens, Harmonizome dataset Phosphosite Textmining Biological Term Annotations

Set type: biological term
Association: protein-biological term associations by occurrence of biological term in abstracts of publications describing phosphosite on protein
Measurement: association by text-mining

Genes (230):
ABL1, ACIN1, AFDN, AICDA, AKT1, AKT1S1, ALK, AR, ARAF, ARHGEF7, ATF2, ATM, ATXN1, AURKAIP1, BAD, BCAR1, BCL2, BCL2L1, BCL2L11, BCR, BRAF, CALD1, CASP9, CAV1, CBL,
CBLB, CCND1, CCND3, CCNE2, CDC25C, CDK1, CDK2, CDK4, CDK5, CDK6, CDKN1A, CDKN1B, CDKN1C, CDKN2A, CEBPB, CETN2, CHEK1, CHEK2, CHUK, COPS6, CREB1, CRK, CRKL, CSF1R, CSF3R,
CSNK2B, CTNNB1, CXCR4, DAXX, DLG1, DLGAP5, DOCK1, DUSP4, ECT2, EGFR, EIF2S1, EIF3H, EIF4E, EIF4EBP1, ELAVL1, EPOR, ERBB2, ESR1, ETS1, ETS2, EZR, FBXO31, FBXO4, FBXW7, FGFR1,
FOS, FOXO1, FOXO3, FOXO4, FUS, GAB1, GATA6, GJA1, GLI1, GRB2, GSK3A, GSK3B, H2AX, H3C1, HIP1, HRAS, IFI16, IGF1R, IRF2, IRF3, IRF4, IRF8, IRS1, JAK2, JUN,
JUND, KAT5, KCNA1, KDR, KIT, KRAS, LAMTOR5, LCK, LDHA, LIMK2, LYL1, LYN, MAFA, MAP2K1, MAP3K5, MAP3K8, MAPK1, MAPK14, MAPK3, MAPK7, MAPK8, MAPK9, MAPKAPK5, MDM2, MDM4,
MECOM, MET, MITF, MKNK1, MSN, MST1R, MTOR, MTSS1, MUC1, MYB, MYC, NCOA3, NCOR1, NEK6, NF2, NFKB2, NFKBIA, NKX3-1, NPM1, PAG1, PAK1, PAK2, PAK4, PAX3, PCBP2,
PDHA1, PDK1, PDPK1, PELP1, PHF8, PHLDA1, PIK3R1, PKM, PML, PPP2CA, PRKAA1, PRKCA, PRKCE, PRKDC, PRMT5, PTEN, PTK2, PTK2B, PTK6, PTPN12, PTPN3, PXN, RAD17, RAD51, RAF1,
RALA, RAP1B, RASA1, RASSF1, RB1, RELA, RELB, RET, RHOU, RICTOR, RPS6, RPS6KA1, RPS6KA3, RPS6KB1, RPTOR, RUNX1, SDC2, SFPQ, SGK1, SH3GLB1, SHC1, SKP2, SMAD2, SMAD3, SMC1A,
SNCB, SPHK1, SPI1, SPIN1, SPRY2, SRC, SRSF1, STAT1, STAT3, STAT5A, STAT5B, STK3, SYK, TAGLN2, TBX2, TFEB, TGFBR2, TOB1, TP53, TP63, TSC2, TTK, URI1, VAV1, VAV3,
WWTR1, YAP1, YBX1, ZAP70, ZC3HC1
